# NONHSAG007086

Organism: Homo sapiens
Source: miEAA, NPInter mature

microRNAs (2):
- hsa-miR-144-3p
- hsa-miR-375-3p
